# cholesterol import

Organism: Xenopus tropicalis
Source: Gene Ontology annotations
Aspect: biological process
Evidence codes: IBA biological aspect of ancestor

The directed movement of cholesterol into a cell or organelle.

Genes annotated directly: involved in, IBA (4):
- LOC101733674 (stAR-related lipid transfer protein 4-like)
- scarb1 (scavenger receptor class B member 1)
- stard4 (StAR related lipid transfer domain containing 4)
- stard5 (StAR related lipid transfer domain containing 5)

Identifier: GO:0070508
Synonyms: cholesterol uptake
Parent terms: is a cholesterol transport
